Organism: Canis lupus familiaris
Source: Gene Ontology annotations
Aspect: biological process
Evidence codes: IEA electronic annotation

Genes annotated directly (3):
- CITED2 (Cbp/p300 interacting transactivator with Glu/Asp rich carboxy-terminal domain 2): involved in, IEA
- SOX3 (SRY-box transcription factor 3): involved in, IEA
- WT1 (WT1 transcription factor): involved in, IEA

Further genes annotated to more specific terms (4):
DMRT1, SIX4, SOX9, SRY

GO term: sex determination
Any process that establishes and transmits the specification of sexual status of an individual organism.
Identifier: GO:0007530
Parent terms: is a developmental process involved in reproduction
Child terms with annotated genes: primary sex determination (1); germ-line sex determination (1); male sex determination (4)
